# Naloxone hydrochloride

Organism: Homo sapiens
Source: DSigDB
Evidence: approved drug, ChEMBL activity

Targets (2):
- OPRK1 (opioid receptor kappa 1): IC50 182.0 nM; IC50 616.0 nM
- EHMT2 (euchromatic histone lysine methyltransferase 2): Potency 39810.7 nM
